Set: C5orf25
Species: Homo sapiens
Database: Enrichr library BioPlex 2017
Set type: proteins that physically interact with the named protein or belong to its complex
Resource: http://bioplex.hms.harvard.edu/

Genes (10):
- SDF4 (stromal cell derived factor 4)
- IL17RA (interleukin 17 receptor A)
- NPY2R (neuropeptide Y receptor Y2)
- KBTBD4 (kelch repeat and BTB domain containing 4)
- RFPL4B (ret finger protein like 4B)
- DNAJB11 (DnaJ heat shock protein family (Hsp40) member B11)
- KLHL10 (kelch like family member 10)
- BBS7 (Bardet-Biedl syndrome 7)
- C5AR2 (complement C5a receptor 2)
- NSMCE1 (NSE1 component of SMC5/6 complex)
